# ovary hypoplasia

Organism: Rattus norvegicus
Source: Rat Genome Database, Mammalian Phenotype annotations

decrease in the number of normal cells in normal arrangement in the ovary, typically resulting in decreased size

Genes whose perturbation gives this phenotype (1):
- Esr2 (estrogen receptor 2): PMID:28520870

Identifier: MP:0005158
Synonyms: hypoplastic ovaries; hypoplastic ovary; ovarian hypoplasia; rudimentary ovary
Parent terms: is a small ovary
